# GOMF_SIGNALING_RECEPTOR_COMPLEX_ADAPTOR_ACTIVITY

Organism: Homo sapiens
Source: MSigDB 2026.2.Hs, GO molecular function

signaling receptor complex adaptor activity

Members (56):
- CD3E (CD3 epsilon subunit of T-cell receptor complex)
- GRIP1 (glutamate receptor interacting protein 1)
- LAT (linker for activation of T cells)
- SHC1 (SHC adaptor protein 1)
- NCK2 (NCK adaptor protein 2)
- HOMER2 (homer scaffold protein 2)
- CRK (CRK proto-oncogene, adaptor protein)
- SHANK1 (SH3 and multiple ankyrin repeat domains 1)
- CD3G (CD3 gamma subunit of T-cell receptor complex)
- SH2B3 (SH2B adaptor protein 3)
- TRADD (TNFRSF1A associated via death domain)
- CARD10 (caspase recruitment domain family member 10)
- DOK2 (docking protein 2)
- LRRK2 (leucine rich repeat kinase 2)
- SHANK2 (SH3 and multiple ankyrin repeat domains 2)
- FRS2 (fibroblast growth factor receptor substrate 2)
- GNGT1 (G protein subunit gamma transducin 1)
- GNB2 (G protein subunit beta 2)
- FRS3 (fibroblast growth factor receptor substrate 3)
- PTPN11 (protein tyrosine phosphatase non-receptor type 11)
- TRAT1 (T cell receptor associated transmembrane adaptor 1)
- CD19 (CD19 molecule)
- SPAG9 (sperm associated antigen 9)
- SHANK3 (SH3 and multiple ankyrin repeat domains 3)
- GIT1 (GIT ArfGAP 1)
- PIK3R1 (phosphoinositide-3-kinase regulatory subunit 1)
- CDH5 (cadherin 5)
- MAGI2 (membrane associated guanylate kinase, WW and PDZ domain containing 2)
- BLNK (B cell linker)
- SHB (SH2 domain containing adaptor protein B)
- ROPN1B (rhophilin associated tail protein 1B)
- SPATA2 (spermatogenesis associated 2)
- GRB2 (growth factor receptor bound protein 2)
- DLG4 (discs large MAGUK scaffold protein 4)
- IRS4 (insulin receptor substrate 4)
- SORBS1 (sorbin and SH3 domain containing 1)
- STAP1 (signal transducing adaptor family member 1)
- DEDD2 (death effector domain containing 2)
- IRS2 (insulin receptor substrate 2)
- MAPK8IP3 (mitogen-activated protein kinase 8 interacting protein 3)
- SH2B1 (SH2B adaptor protein 1)
- GNB4 (G protein subunit beta 4)
- GAB4 (GRB2 associated binding protein family member 4)
- GNB1 (G protein subunit beta 1)
- DLG5 (discs large MAGUK scaffold protein 5)
- RGS14 (regulator of G protein signaling 14)
- MMS19 (MMS19 cytosolic iron-sulfur assembly component)
- SH2B2 (SH2B adaptor protein 2)
- GNB5 (G protein subunit beta 5)
- NUP62 (nucleoporin 62)
- NCK1 (NCK adaptor protein 1)
- IRS1 (insulin receptor substrate 1)
- GNB3 (G protein subunit beta 3)
- LDLRAP1 (low density lipoprotein receptor adaptor protein 1)
- GAB2 (GRB2 associated binding protein 2)
- GRB10 (growth factor receptor bound protein 10)

Exact source: GO:0030159
